Organism: Drosophila melanogaster
Source: FlyBase gene groups

Members (2):
- Mocs2A (Molybdenum cofactor synthesis 2A)
- Mocs2B (Molybdenum cofactor synthesis 2B)

Gene group: Molybdopterin synthase complex (MPTS)
Identifier: FBgg0002005
